# NPR2 (natriuretic peptide receptor 2)

Organism: Homo sapiens
Source: KEA3, PIPs library
Content: binding partners predicted by PIPs

Interacting proteins (6):
- LTB4R (leukotriene B4 receptor)
- MAPK3 (mitogen-activated protein kinase 3)
- ADRB2 (adrenoceptor beta 2)
- ATR (ATR checkpoint kinase)
- CHRM2 (cholinergic receptor muscarinic 2)
- CHEK2 (checkpoint kinase 2)
